Organism: Homo sapiens
Source: ChEA3 tissue library, hematopoietic
Content: genes co-expressed with the factor in samples of this tissue

Co-expressed genes (300):
RP11-15H20.2, OR6C6, PROKR1, OR10AE1P, PPBPP1, MICB, TRIM60P16, ZNF863P, BBS10, RP11-420O16.2, OXT, RPL23AP29, RP11-17G11.1, RP11-478C6.6, RP11-340I6.5, ZNF17, CTB-60B18.23, KRT8P12, AC068134.10, PSMC1P7, SLC9A3P3, RP11-287D1.3, CGB1, URAHP, CYP2A7,
RP11-58K22.2, ZNF624, ZNF551, UNGP3, GDI2P1, AC005776.1, CSHL1, SRRM1P3, CSH2, GNPATP, GH2, PSMC1P2, CEACAMP5, RAB38, PRPF6, CSH1, PGM5P4, RPL23AP68, OR2AG2, LL0XNC01-221F2.2, RP11-433P17.1, C15orf62, NDP, PGAM1P2, AL049829.1,
DRC4, DCAF13P2, RP11-441G8.1, SDCBP2P1, CEP170P1, HTR6, RP11-14I2.2, CTD-2651B20.2, MT1P1, KRT8P30, RP11-282M24.1, ZYG11A, RP11-804M7.1, ERCC2, CTA-246H3.11, AC006499.1, HMGB3P5, CFAP96, FTLP15, RP11-944L7.6, CTC-470C15.1, PFN1P6, GSTM5P1, PAICSP3, LYG2,
ZPBP, NUS1P1, CLK3P2, OR51H1, RPL36AP51, TARS2, CTAGE13P, GSTM2P1, KRASP1, OR7D2, RP11-561C5.7, PEX1, OFD1P1Y, CASP10, ABCD1P2, AWAT2, IGHJ2, SULT1C5P, ODAD3, RHOT1P1, HNRNPLP1, ADORA2BP1, SNRPGP10, RPL3P11, RP11-809N8.5,
RP11-56L13.6, RP5-1052M9.1, AC008264.4, LYPLA1P1, RP11-630D6.1, FBXW11P1, RP5-1174J21.1, GTF2IRD1P1, CEP72, PDYN, APC2, OR51B5, DISP2, TPTE2P2, RIOX2, AC108938.5, AC009506.2, H3-7, RP11-325E14.5, CYP2A6, PPP1R2P10, USP32P3, STKLD1, RPL5P20, PRPF40B,
RINL, SH3TC1, ZC3H14, KRT18P39, RPL7L1P3, RP11-367G18.2, EFCAB9, CATIP, ALG1L15P, RPL13P4, HNRNPA3P6, RP11-715I4.1, RP11-616L12.4, DLX6, CT47A12, FMN2, RP11-93O17.1, RP11-760D2.7, RP11-67P15.1, AC012314.19, PARP4P2, VN1R38P, RP11-354B3.1, RP11-316E14.2, ASB18,
CLCN3P1, TGIF1P1, SIMC1, RP11-174O3.1, CLDN2, PSD2, GFI1, RPL23AP93, AC004129.9, ROCK1P1, RP11-162A12.3, RESF1, RASSF9, RPL7P27, RP1-290I10.2, ZNF44, HNRNPUP1, CTD-2105E13.6, RPL23AP41, RPL30P4, SLC6A6P1, HHIP, RP11-488L18.3, OR2AG1, HEXIM2,
RPSAP76, ZNF500, RP11-383G6.4, ZNFX1, RP11-345J13.1, LDHAP4, ASLP1, RP4-775C13.1, RP11-342F17.2, RPSAP42, GATAD1, TMEM187, PFKM, RP11-554D15.2, LASP1NB, NOL11, FAAP24, CATSPER2, KHDC1L, C9orf43, RPL23AP91, FUT5, PSMC1P8, ZCCHC4, COL9A1,
RAPSN, PHKA1P1, RP11-687F6.4, AC254995.1, ZNF793, DAXX, RP11-147K6.1, PIANP, RP11-179A10.2, ZMYND11, RP11-295B17.6, TPTE2P6, TMPRSS11BNL, STON1, SNRPGP15, MEI1, ZNF556, STON2, DEFB109A, SF3A3P1, PHLDB2, RPL12P19, RP11-428L21.2, SPRYD3, IL23R,
RNF151, HYDIN2, MTND1P17, RPL5P3, SSX2IP, SLC1A2, PDE10A, ERCC6, ITSN2, EEF1GP8, GABRB1, ZNF707, RP11-34P1.4, RP11-713C19.2, ZNF620, AP001052.1, RP11-216N21.2, RP11-51O6.1, MT1CP, TRAV8-5, TTC39B, FAM47E-STBD1, BMP6, HES2, ABC7-42404400C24.1,
RPL23AP83, RP11-530N7.2, GRAMD2A, IGLV3-9, PKMP2, CDC14B, UNC93B4, RPS4XP8, CH17-60O17.5, RP11-925D8.1, ZNF37CP, DDX50P1, PLEKHA8P1, UNC93B2, RPL23AP78, TBP, PCDHB3, TPM3P7, BMPR1AP2, IGHV4-31, ZNF808, MTND6P18, PIGY, RP11-3J10.7, C10orf143,
RPL36AP40, ECHDC2, NEB, RP11-697N18.3, PTMAP1, MTCO1P54, RP11-266L9.1, OR13D3P, RP11-301A5.2, PLA2G4D, LGI1, RP3-467N11.2, RP11-266I3.1, CTD-2013N17.1, RNF215, SPEF2, SLC38A7, RP11-436J20.1, BTF3P9, AC009302.2, DNAL1, APOH, ZFYVE16, COL19A1, OR7E122P

Transcription factor: ZNF274 (zinc finger protein 274)
